Organism: Homo sapiens
Source: Enrichr library BioPlex 2017
Set type: proteins that physically interact with the named protein or belong to its complex
Resource: http://bioplex.hms.harvard.edu/

Genes (19):
- ADAMTS4 (ADAM metallopeptidase with thrombospondin type 1 motif 4)
- ANGPTL7 (angiopoietin like 7)
- ARRB2 (arrestin beta 2)
- ATF1 (activating transcription factor 1)
- BTRC (beta-transducin repeat containing E3 ubiquitin protein ligase)
- CABIN1 (calcineurin binding protein 1)
- CTC1 (CST telomere replication complex component 1)
- FBXW11 (F-box and WD repeat domain containing 11)
- FOXK1 (forkhead box K1)
- FOXK2 (forkhead box K2)
- GNB4 (G protein subunit beta 4)
- HIRA (histone cell cycle regulator)
- KCTD2 (potassium channel tetramerization domain containing 2)
- NEU2 (neuraminidase 2)
- SIN3A (SIN3 transcription regulator family member A)
- STN1 (STN1 subunit of CST complex)
- TRIB2 (tribbles pseudokinase 2)
- UBN2 (ubinuclein 2)
- WDR45B (WD repeat domain 45B)

Gene list: TFAP4
